metanephric cap mesenchymal cell proliferation involved in metanephros development
Gallus gallus, Gene Ontology annotations

The multiplication or reproduction of metanephric cap mesenchymal cells, resulting in the expansion of the cell population. A metanephric cap mesenchymal cell is a mesenchymal cell that has condensed with other mesenchymal cells surrounding the ureteric bud tip.

Identifier: GO:0090094
Parent terms: is a mesenchymal cell proliferation; is a cell proliferation involved in metanephros development; part of metanephric cap morphogenesis
Aspect: biological process
Evidence codes: IEA electronic annotation

Genes annotated directly (1):
- OSR1 (odd-skipped related transciption factor 1): involved in, IEA
